Drug targets in DrugBank (Homo sapiens), drug, status and target genes

Reserpine (approved, withdrawn): SLC18A1, SLC18A2, BIRC5
Deutetrabenazine (approved): SLC18A2
Rauwolfia serpentina root (status not stated): SLC18A2
Valbenazine (approved): SLC18A2
Methotrexate (approved): SLC19A1, SLC46A1, ATIC, TYMS, DHFR
Dotinurad (status not stated): SLC22A12
Lesinurad (approved): SLC22A12, SLC22A11
Morin (experimental): SLC22A12, FASN, ESR2, MCL1
PF-05089771 (status not stated): SLC22A12, SCN9A
Ruzinurad (status not stated): SLC22A12
Sulfinpyrazone (approved): SLC22A12, NR1I2, ABCC1, ABCC2
Verinurad (status not stated): SLC22A12
Aminohippuric acid (approved): SLC22A8
Glutaric Acid (experimental): SLC22A8
Iron (III) oxide adipate (status not stated): SLC22A8
Phloretin (experimental): SLC23A1
Ornithine (approved, nutraceutical): SLC25A2, OAZ1, SLC7A1, ARG2, OAT, SLC7A2, GATM, OTC, SLC25A15, ARG1
Carboxyatractyloside (experimental): SLC25A4
Clodronic acid (approved): SLC25A4, SLC25A5, SLC25A6
Di-Stearoyl-3-Sn-Phosphatidylcholine (experimental): SLC25A4, BPI
Etidronic acid (approved): SLC25A4, ATP6V1A, PTPRS, SLC25A5, SLC25A6
Tetrastearoyl cardiolipin (experimental): SLC25A4
[3-(Dodecanoylamino)Propyl](Hydroxy)Dimethylammonium (experimental): SLC25A4
Dilazep (experimental): SLC29A1
Carboxymethylcellulose (approved): SLC2A1
Leucovorin (approved): SLC46A1, DHFR
Metformin (approved): SLC47A1, ACACB, GPD1, PRKAB1, ETFDH
Tetraethylammonium (experimental): SLC47A1, CHRNA9, KCNA3, KCNT1, KCNT2, KCNN1, KCNMB4, KCNN2, KCNN3, KCNA1, AQP1, KCNA5, KCNQ3
Sodium oxybate (approved): SLC52A2
Licogliflozin (status not stated): SLC5A1, SLC5A2
Phlorizin (experimental): SLC5A1
Sotagliflozin (approved): SLC5A1, SLC5A2
Bexagliflozin (approved): SLC5A2
Canagliflozin (approved): SLC5A2
Dapagliflozin (approved): SLC5A2
Empagliflozin (approved): SLC5A2
Ertugliflozin (approved): SLC5A2
Formononetin (status not stated): SLC5A2
Ipragliflozin (status not stated): SLC5A2
Remogliflozin etabonate (status not stated): SLC5A4, SLC5A2
